Organism: Homo sapiens
Source: GTRD 20.06 (part 9 of 9)
Method: at least one ChIP-seq meta-cluster of the factor in the promoter, -1000 to +100 bp from the transcription start site

Bound genes, continued:
ZNF24, ENSG00000267322, CAPN8, RNF24, PPP1R3B, ENSG00000250622, ENSG00000254973, NCOR2, AC010551.2, OPRL1, CAST, NIFKP4, STX8, ZNF324B, PLK3, RREB1, AL117382.2, TACO1, PPP2R2A, AC004771.3, COL17A1, FAT3, SLC25A19, ENSG00000218586, ENSG00000262728,
SNHG16, CLCN3P1, ENSG00000225727, DNAJC4, PRPF38B, RPL30P10, MIR4795, ENSG00000237004, SELENOI, KRTAP1-4, SARDH, EYS, CENPK, ITGA4, CBS, PPIH, ADRB1, ZNF433, EMX2, SLC33A2, CASTOR1, DRC11, MTND5P11, PNP, ENSG00000280288,
TIMM23B, EIF3E, ZNF19, RNU6-1271P, SAFB2, ENSG00000258793, ENSG00000270846, YWHAH, ANAPC15, SSBP4, AMBP, SCMH1-DT, ENSG00000236617, ADARB2, IGFBP3, STIP1, ENSG00000280671, RNF111, POC1B-GALNT4, TRIP11, ENSG00000230067, H2BC5, GATB, ENSG00000283619, RPL6P21,
LINC02226, ERICH6-AS1, MLF1-DT, PELP1-DT, ADGRG7, CCDC88C-DT, ENSG00000254427, AP002761.2, AC108002.1, CNKSR1, RSKR, HS1BP3-IT1, DET1, STAP1, AC093277.1, MT-CO2, JUP, ENSG00000232599, NRAP, SLC34A1, PABPC1L, STAMBP, ENSG00000249141, ANKRD28, CLNK,
PDZPH1P, ENSG00000232947, H2BC7, CHD1, CRYM, USP6NL, ENSG00000267261, PMF1-BGLAP, ENSG00000273217, MIR4257, HTATIP2, AREL1, H2BC20P, AC091173.1, CNP, ENSG00000268784, C4orf51, FAM32A, LRRC37A17P, AHI1-DT, ENSG00000245552, FAT2, ZNF169, MIR4508, SNHG25,
FAM78B, AC010503.1, MAPK13, SRD5A3-AS1, SUMO3, ENSG00000162840, RNU6-1209P, USP31, HNRNPKP3, PLEK, SIDT2, LOC100419977, MYD88, AC096649.1, H1-1, CDIPT, PPP2R5E, ANKRD55-AS1, AL365436.2, AL392172.1, PDCL, ENSG00000273537, ENSG00000267144, ENSG00000248702, AKR1C4,
ENSG00000176700, IGHV5-78, PEX12, GINM1, ENSG00000237668, RHOBTB2, CFAP90, WDR86-AS1, RNVU1-27, APOA1, ENSG00000267422, WFDC6, AL359397.1, RGPD8, ENSG00000280227, IMPG1, MRPL49, RN7SKP126, CYP2E1, AL158211.3, FSTL1, ISYNA1, SEC24B, COA7, ENSG00000253711,
TM6SF1, MSH6, LINC01637, APOA5, ENSG00000234816, ITSN1, ENSG00000277527, NFIB-AS1, SELENOOLP, LINC00485, AC115099.1, PRKCE, ENSG00000263345, F13B, COL4A5, MRPS22, MAP3K2-DT, KCNH7, AC087276.2, SNW1, ZNF875, CASP10, ANKEF1, AASDHPPT, ISCA1,
RNU1-30P, WDR26, TANGO2, MTND3P1, AC135279.4, AC006237.1, ANKAR, RNU6-739P, AC091736.1, PEX11G, CHRNA6, LEF1, BCKDHA, LINC01550, AL590440.1, ZNF735, ENSG00000234323, TAF1A, ENSG00000254483, R3HDML-AS1, DNAH2, AC082651.4, ENSG00000281446, ENSG00000253125, PGGHG,
DSEL-AS1, AC022916.4, AKR1D1, GABBR2, THSD7B, PRKAR1B-AS2, ENSG00000158482, GULP1, ENSG00000260565, AC022196.1, SCO1, RAB33B, SPART, RNU6-1, ARCN1, ACTR1A, CCT6A, GTF3C4, TFEC, AP001025.1, AC009118.1, DUBR, OXA1L, RUBCN, COL15A1,
SNX29, RPS12, MIR4736, CHRNB4, AC069185.1, TH2LCRR, ZNF160, ENSG00000226040, NCAPH, KIF18B, ENSG00000272617, RNF216, ARHGEF10, MX2, ABCE1, CRYL1, SRPK1, TTC9, FZD9, ENSG00000224187, IGLV4-69, AC016773.1, TSLIG2, ALOX12B, SMURF2,
PBX2, COA6, UBE2O, PLCB4, MACROH2A1, ENSG00000225880, ENSG00000280122, ARID4A, SUGP1, ENSG00000232756, IL31RA, LOC124901409, ENSG00000259130, MANBA, NHLRC1, CENPS, ZFP1, TOX, IVD, IRGQ, TCAF1, OSBPL8, ELOVL6, ATP6V0A1, MIR4494,
TMEM184C, AC119677.1, MIR5091, LINC01762, R3HCC1L, YRDC, ROBO4, AFG3L2, ENSG00000275945, MAFG, TSPAN18, MT-ND2, TRIM32, RNU6-176P, AC093916.1, LRRC36, ING1, HAX1, PRKAG2, ENSG00000214759, ACY3, LINC02209, GPR173, LYVE1, ZNF821,
ENSG00000236414, MIR128-2, AL049812.2, MATN1, ENSG00000277732, SLC26A3, TAF1C, ENSG00000232768, AC123595.2, ZSWIM6, MIR5087, ASB8, AC021549.1, TSLP, ENSG00000280041, AC121338.2, PIP5KL1, LANCL1, PLG, CRK, LTN1, COPE, SH2D7, ATF7IP2, ARHGAP26,
AP1AR, EMSY-DT, RNU6ATAC18P, ENSG00000266906, PRSS38, PEAK1, PRRT3-AS1, MKLN1-AS, FAS, CCR5AS, MANEA, SULF1, ENSG00000248925, NDUFA12, ENSG00000261220, AC244453.2, MAP1B, ANKRD10, ZBTB32, DIAPH1, MYBL2, RNA5SP66, LOC107984399, NDC1, TNFRSF21,
BCL2L2, STRADA, LINC01531, ZKSCAN8, S100PBP, RPL34P6, TRABD-AS1, ZDHHC23, CDKN2D, RNU6-780P, RUNDC3A, TFAM, PICSAR, ENSG00000258915, DSG3, AC092839.2, UPK3B, C1QTNF2, ENSG00000258777, IGFLR1, PRELID3BP4, NFYA, EEF2KMT, ENSG00000226396, JOSD2,
HAT1, BTN1A1, ESYT2, MECP2, ENSG00000230216, CDK7, PLOD2, LINC02481, ASB16-AS1, ENSG00000271749, HDAC6, ENSG00000264443, GANAB, ZEB1-AS1, RNU6-560P, PTPN3, ADCY1, MIR22HG, ZNF783, DNAJC10, GPR6, AL157938.2, MSC-AS1, SPNS2, RGS5,
ENSG00000272853, ZNF791, CCIN, ENSG00000267022, RPL7L1P9, AL137009.1, TEK, DUSP8, CENPBD1P, AC068870.1, SDC4, RPL21P43, CLTB, PLEKHF2, ENSG00000248295, LINC01960, ABHD11, AC008763.1, AC068675.1, LINC03140, DUSP9, SLC9A5, SUPT20H, MTA1-DT, SPAG1,
GALNT2, STK16, GIPR, RN7SL402P, AC008734.2, ENSG00000220378, TBX3, SNORD38D, E2F2, TPRN, SMKR1, SCN3B, NUP133, MAGED1, ENSG00000254699, MRPS27, AL033504.1, ENSG00000278275, PLEKHG4B, NUCLEOLIN, BISPR, RPL9P12, DAO, MYPOP, OR6C1,
TCF25, ENSG00000278953, VCPKMT, NCAPG2, LOC124903098, MPDU1, ATP6V1B2, SNHG21, PACSIN3, AK9, TOMM40, ENSG00000262801, NAT8, AL109945.1, CLCN3, R3HDM1, MSC, ENSG00000181222, MT-ATP6, EPS8L1, AP1S2, TMA16, LRIG2, ENSG00000229213, GNB2,
TSPAN33, ONECUT2, SLC2A9, NDUFS5, ENSG00000255339, RADX, ENSG00000279824, LRRC2, ZNF593OS, AC087897.2, AC112907.1, WDR18, ATXN7L3B, AC104564.5, TARS1, EGLN2, C12orf76, ADORA2A, AKAP6, ENSG00000227857, AC003982.1, DLX1, SLC27A5, ENSG00000231424, RNU4-30P,
CDK3, MROH8, ENSG00000267334, MBOAT7, HCG15, NADK2, ENSG00000257477, LINC02739, ENPP3, FAM20B, ENSG00000275033, EMP3, AC092068.1, CRLF3, GLB1L3, RPL29P34, TUB, PDF, LTV1, SH2B3, ENSG00000239941, GET3, NRG2, MYLK, GTPBP6,
LAMP3, CTSD, FFAR4, THAP9-AS1, CLCN2, COQ10A, VTRNA1-3, HMGA1, ENSG00000262879, ENSG00000259251, HMGB3, LINC01572, NR3C1, GNB1L, AC114271.1, ENSG00000279840, MTCH1, ENSG00000239917, ENSG00000249590, ENSG00000203497, SPPL2B, TEX10, CRIP2, ENSG00000240338, CPA1,
PRMT5-DT, ASPG, RPP25, KCNK6, ENSG00000274256, ENSG00000263179, OR2B8, LPAR2, ZNF623, AQP3, RASD2, TUBA4B, WWC2-AS1, SNORD102, TOMM20, LINC01979, ZFP28-DT, HSD17B10, C16orf46, ACTG1, TFDP2, AL591895.1, GAPT, REP15, SAA3P,
AC008667.3, PPIL1, RPGRIP1L, MIR769, AC018553.2, ZIK1, ENSG00000240131, HCFC1, APMAP, ENSG00000253395, AC010551.3, ENSG00000279672, SLAIN1, ENSG00000244265, ENSG00000273623, TAB2, AL157813.1, RANBP1, AGAP1-IT1, LOC100419913, AC018558.1, PARS2, BRSK2, ASMER1, YEATS2,
GNRHR2, SNORA15, RPS25P3, LINC02735, AL353581.1, BABAM2, TMEM170B, ENSG00000197099, ZDHHC6, ENSG00000228144, EBNA1BP2, AC078962.3, LINC02831, ENSG00000259521, TCF3, LINC02348, ENSG00000170409, AL121761.1, LINC03099, CEBPB-AS1, RPN1, OLIG1, GNPDA2, LBHD1, FOXN3,
AC004054.1, TOR4A, CHCT1, PNOC, AP003392.4, AC025048.1, SIDT1, AC074032.1, ENSG00000259863, AL136131.2, MGC16275, EHD3, ATP6V0A2, ENSG00000263585, MOGS, PANO1, DCUN1D1, LAPTM4A, ENSG00000228242, ENSG00000233847, AQP9, ZNF750, OR7A5, KRT18P14, ENSG00000279713,
TPM3, ENSG00000249786, ENSG00000274732, TRA2A, ZNF331, UBP1, ZNF584, ENSG00000278745, PPT2-EGFL8, MIR1207, DMXL1, AC026401.1, ATPAF2, TRIM45, CWF19L2, ENSG00000260219, NFKBIE, PLEKHA7, H2BC21, CARD6, AP5Z1, TMEM18, CA1, ENSG00000245768, KRT8P46,
HCCS, KCNC3, ENSG00000197912, CCDC192, RGS18, BCL2L11, SMPD4P1, CCDC177, MAP3K7, MCMBP, CENPT, MRPL42, FLAD1, CLDN8, KCTD2, ENSG00000225940, ENSG00000215067, ENSG00000225742, GCNT1, DBNDD2, ENSG00000251309, ENSG00000219329, UPK2, NOL4L-DT, ENSG00000264538,
RNU6-696P, ENSG00000254935, AC016027.1, FKBP1A, TTC9B, PEX3, ENSG00000213131, PTGFRN, PXK, UNK, ENSG00000231728, HSPA4L, COMMD10, LCMT1, LOC124905134, TOP3B, FGFR1, PGRMC2, HMGB2, RBM41, RNF11, PRRT4, AC062015.1, MYOF, ENSG00000254732,
ALKBH3-AS1, ENSG00000204584, C4orf36, STKLD1, ENSG00000271586, NCAPD2, AL023284.4, ENSG00000228485, CD68, RNU6-821P, RPS29, TBX18, EFCAB13, TMSB10, LINC03123, ZGRF1, LY6G6F-LY6G6D, PALLD, CXXC4-AS1, ATN1, CIROZ, FASTK, ENSG00000279268, ADRA2B, RAP1GAP2,
AC004839.2, CCND1, SERPINA6, CMPK2, AC027702.1, ARHGAP39, CPAMD8, ENSG00000119812, ENSG00000257065, AKAP3, HSP90B2P, ANP32B, TIE1, PCK2, DUSP12, ENSG00000204791, ZDHHC15, AC018695.4, SS18L1, AC004930.1, LOC124903670, ENSG00000267396, AL118522.1, SURF4, LIPH,
FIGN, KAZALD1-DT, PPP1R14A, OC90, ENSG00000211676, ENSG00000255489, CASP4LP, RNU6-295P, CEMP1, COL4A3, C19orf12, SMAD6, MPHOSPH9, PIK3CB, MIR1238, ENSG00000230955, DNAJC27, TNFRSF19, SMIM10, MRO, RPL37A, RPL7AP60, PAEP, MAD1L1, ZBTB7A,
ZKSCAN4, TPRA1, RPL34P31, TRAV1-1, ENSG00000246560, ATP13A3, ENSG00000218180, PPFIA4, PCDHGA2, PTPRG, ENSG00000273137, LRRC4, FAAH, ZNF501, AC134043.2, RNU6-813P, LMAN1L, ENSG00000229742, SLC22A9, VMA22, PGAM1P5, CD320, ENSG00000281311, PDGFRA, UNKL-AS1,
PTGIS, AC005840.2, EFCC1, CALU, TMEM62, TRGV3, NOA1, AGR2, FAHD2A, PTK6, PCAT7, PLSCR5, AC002456.1, ANXA6, CTTNBP2NL, ACAD9, ENSG00000257835, LRRC37A3, PDXDC2P, ZNF614, SCP2, ZNF714, PACRGL, RNU6-621P, AC083843.2,
MIR3174, AP003385.3, ZNF512B, KCNG4, ELL2, RNVU1-34, MARCHF3, ZNF202, LOC105372435, ENTPD3-AS1, IDO1, TTC31, ENSG00000267827, CORO7, SSX1, FAM111B, XKR4-AS1, CEP20, ENSG00000230091, SLF1, RBAK, HEPACAM2, AL353747.2, ANKRD11-DT, PIP5K1C,
ST6GALNAC4, ENSG00000230385, TENM4, SYDE2, TMEM258, UBE2Z, CD74, SHBG, SNAPC5, GMFG, AL139035.1, AC020551.1, GLCE, SEL1L3, ENSG00000280603, AC015912.1, LINC01264, ENSG00000204055, PXMP4, KRTAP13-5P, THAP7, GFM1, WASHC4, AL139412.1, ENSG00000244039,
CACNA1I, NOL4, ENSG00000238285, TRIM22, LRBA, SCTR-AS1, AF064860.1, ADGRG5, TUT1, ENSG00000269514, DDRGK1, LINC03034, SYNGR1, RPS6P22, AC011840.3, ENSG00000254799, SPX, CSAD, DVL2, AL031710.2, AL354892.2, LRRC37A15P, DYRK2, ADD3, MIR3692,
HCP5, BCDIN3D, ZNF655, HTT, MAPK14, NFYC, CCDC80, C4orf17, ENSG00000215790, RBPMS2, AMT, ITGA2-AS1, CD109-AS1, CLEC17A, ANKRD40CL, AC010973.2, ENSG00000234692, LEMD1, ENSG00000235636, ENSG00000226242, AL355076.2, FAM43B, TRDV3, MIR641, GAR1-DT,
ITGA7, AC021713.1, NECAP2, CATSPERG, ATP6V0B, ENSG00000235888, KIF5A, ZNF41, FBXL5, ENSG00000230634, NABP2, PI4K2B, LMNB2, LINC00570, SEPTIN11, RPL7L1P8, SCN2B, ENSG00000223946, FRAT1, RPL23AP79, TMEM256, MYL5, ENSG00000280139, TMED9, ENSG00000254771,
WDFY2, MON1B, AC113331.1, NUP43, SLC68A1, ENSG00000213778, SLC1A5, ENSG00000231840, SAT1, FOXO4, ARL8A, ENSG00000240373, ARMCX1, SLX9, UGT2B10, ELK1, HEMK2, ACSL3, NAT10, PTK7, MPP2, P2RY6, MAK, SNORA17A, IL33R,
ENSG00000239924, ZNF250, PURPL, TMEM263, ENSG00000240535, CDH26, LOC102723566, WNK2, NCOA7, MT-RNR1, LYPLAL1-DT, MEF2C-AS1, KIF2C, GGA1, CASKIN2, ZC3H12A, DKK2, AC093072.1, MMEL1, ADCY7, CSTF2, AC120024.1, ENSG00000144785, SPTBN4, PPFIBP2,
TMEM267, AC006435.1, ENSG00000237601, VAMP2, AC092155.1, POLM, RNU6-611P, PLEKHA8P1, AC022916.1, CDIN1, DUSP5, CLUL1, TFB1M, E2F3, ENSG00000228638, AL161785.3, TTC8, PLEKHJ1, NUDT7, NLRP7, ALKBH3, SAMD5, STAT4, CXADR, SGCB,
OTUD7B, SELL, TCIRG1, RN7SL246P, ZFTRAF1, ARNT2, GPBP1, ENSG00000234660, AC090409.1, SNORA64, DICER1, VWA8, ENSG00000238287, ENSG00000279705, ANKRD13B, CYP4X1, SIRT4, RAB29, H1-0, LIMD2, RNU6-324P, DHX57, FAM157A, ENSG00000258689, ST7-AS1,
ETV4, AC009133.4, NOX1, NLGN1, VWA1, CUL9, SNORD4B, GCNT2, PSMB7, PLAAT4, INSR, MIR361, ENSG00000279742, HES1, OSM, EPB41L4A, PLPP1, RING1, ENSG00000181135, ENSG00000220412, APTR, RUNDC1, PNPLA4, NR3C1P1, AL162390.1,
AC018695.6, ENSG00000257808, AC084809.1, ZNF233, TMEFF2, LOC100421622, ANP32A, AC084125.4, CENPS-CORT, XXYLT1-AS2, KIAA0319L, LEAP2, OR51C4P, ENSG00000234121, RTP2, IGLV3-19, VN1R68P, DACT3, AC005779.1, LOC730098, RNU7-90P, SERTAD1, ENSG00000253204, USP27X, ENSG00000279983,
FAM174C, KAZALD1, AC087477.3, ENSG00000231099, ENSG00000234117, CHKB, GAS6-DT, ENSG00000253582, JPX, MYH16, CWF19L1, ZP3, ARHGDIB, SNX24, MIX23, RNU6-559P, AC012615.4, BCL3, SLC25A47, NDUFB2-AS1, GAS5, AL513327.3, RN7SKP92, ENSG00000251445, RN7SKP219,
SAV1, LYSMD1, FAM221A, IGHD7-27, AKIRIN2, AC107294.1, GTF2IRD1P1, FAM163A, ROBO3, MAP2K3, GVINP1, TMEM248, MSH5-SAPCD1, PFDN5, MIR210HG, AL133520.1, TNFRSF10D, RUSC1, ENSG00000260173, MIR762, ENSG00000279865, PRPF40B, AC092368.3, GYG2, AC004801.5,
FIP1L1, RFXAP, AC010319.3, ENSG00000270177, ADCY6, TPMT, ENSG00000203321, AC009134.1, JMJD8, NDRG4, SYNPO2L-AS1, LOC101929021, TDRP, TSPO, AC012564.1, ENSG00000271040, G2E3, ILKAP, TESMIN, LPGAT1, DHX29, MYEOV, AL109741.3, PRAF2, MYSM1,
KLHL6, C12orf57, MRTFA, C1orf167, ENSG00000260345, AC004053.1, PDYN-AS1, AC012640.1, HSPB8-AS1, RNF2, ATP2A3, SCAPER, AC018495.1, ENSG00000280426, CFAP58, FTX, SLC25A6P6, ILDR2, FAM199X, CACUL1, TRIM24, RPS6KC1, ASB5, IGFBP7, NFATC3,
PITPNA, MON2, CABLES1, SGPL1, FAM187A, MRPL37, CTTN, ENSG00000279861, PLEKHO1, MIR504, ENSG00000267340, AL049569.1, SMAP1, LRP10, CCNB1IP1, LRRC37A5P, ZGPAT, SCAND3-AS1, ENSG00000225746, LINC02101, ENSG00000254275, GNMT, ZBTB4, UQCRFS1-DT, MSI2-AS1,
RNF167, PLEKHM3, LINC02053, MIR3684, ENSG00000275634, SHPRH, VPS28, ENSG00000248127, OR4K17, CHAF1A, SIX2, AC243547.2, ENSG00000249956, ENSG00000280020, PLEKHH3, AC025437.1, NIPA2, ENSG00000272721, MROH3P, SLC6A15, ZFAT, SLC30A7, PLXNA3, BRK1P2, CNIH2,
ZBTB24, PODNL1, HNRNPKP1, IFIT1, DZIP3, ENSG00000239899, HIGD2A, ENPP2, AADAT, RAB3B, DZANK1, ENSG00000280175, CCDC25, SNORD14D, PLCD1, ZNF444, HMGA2, LMBRD1, DNAAF19, U4, TEF, LINC01973, RNU6-1079P, ENSG00000274051, RAB21,
C1orf52, AC246785.3, LCN12, TRAF2, ENSG00000279069, AC122688.2, CNTNAP5-DT, LOC105370792, EDC4, BMPR2, AC106799.1, CYLD, PFPLP, HMOX2, ATP1A1, RBCK1, SPMAP2L, IQCE, AL450344.3, ZFP36L1, RNVU1-6, NPFFR1, INTS4, TKT, PRDX5,
BTNL9, Vault-3, CSPP1, CDK18, AP3S1, LIG4, HSPA1L, AP000821.1, POLR3H, ZNF571-AS1, CDKL3, LRRC74B, ABHD14A, ACAP1, LINC01144, TSKU, CEACAM1, ALDH1B1, MARK2, CFL2, MTCL2, NUP160, BX005266.1, CEP95, LINC01397,
MIR33B, ENSG00000272172, ENSG00000249888, LCLAT1, JTB, COPS5, SPTB, RASAL3, TUBB3, ENSG00000230796, TMEM198B, H4C3, ENSG00000268983, NKG7, TRGV9, SNTA1, MFSD8, FSHB, ATP5PF, SERPINA1, SLC7A8, CYP4F11, ICAM4-AS1, ENSG00000236176, ZNF367,
ZNF780B, DDC, PCGF2, COL6A1, DDX27, TXNIP, AC008569.1, CSNK1G1, CFAP97, TSPYL5, CCDC18, LOC124900241, ENSG00000277444, CERS1, VIRMA-DT, HSPBP1, FGF13, STAU1, BHLHE40, AC128709.3, KDM3B, NAXE, GAS7, DUOX1, SPOUT1,
PCYOX1, ENSG00000199319, RNU6-842P, PROSER2-AS1, DYRK1B, LARGE2, Z93241.1, TMEM141, AC010519.1, LOC105376713, CYRIB, BRSK1, OPA1, ENSG00000279681, PIK3CA, ACTRT3, ENSG00000244668, SPIN1, HNRNPA1P29, SSU72, ISL2, DNAAF1, LOC100507384, ENSG00000272508, ENSG00000201628,
AL357936.1, DLG1-AS1, CCDC8, PCDHGB6, ENSG00000236519, LINC02368, ENSG00000283224, CTB-30L5.1, LINC02324, TTC12, ACSL6, AIFM3, NACA4P, ITCH, ENSG00000228175, IKBKE, TAP2, BCKDK, MTA3, ENSG00000237643, LINC03014, IGKV3OR22-2, AL513211.1, AC123768.2, SLC25A18,
SPNS3, AC109449.1, PRKCH-AS2, GSTA4, COPS6, ATE1, ENSG00000251405, CRAMP1, LINC02800, FGD4, ENSG00000257289, LOC100129923, PAM, MRM2, MUC13, DIPK1B, ENSG00000269303, COG3, ANKS3, IL6R, ACO1, AL138899.1, DAPK2, ENSG00000239112, ANAPC1,
CLIC1, TRIM59, ENSG00000279198, AC007038.2, ENSG00000258052, ENSG00000237947, KRTAP2-2, ANGPT1, SENP8, MT-RNR2, KIZ, PTRH1, SOX5, ENSG00000275674, PANK2, BMX, KLHDC1, CLDN11, ZNF512, GSEC, IL7R, KCTD10, Y_RNA, SULT2A1, TREM1,
RNPEP, MTOR, PNPLA3, AC084125.3, COMMD8, MIR548AW, OXCT1, MORN1, SMAD7, NABP1, CSNK2A2, DNAAF9, CLDN6, ORAI3, GLIS3, ENSG00000259532, FBXO41, EMILIN1, ENSG00000250752, TXNRD1-AS1, RN7SL159P, TUBB, SDCBP2, IRF5, DNAJC27-AS1,
RN7SL672P, SCRN3, CYS1, RNA5SP56, ENSG00000273171, EPHA3, LOC124900330, ENSG00000229332, TRIP10, AC021242.3, ENSG00000279838, RNU4-39P, XAGE5, TMEM120A, ASAH2B, RASL10B, NOTCH2NLA, ENSG00000234350, RNU6-157P, MPI, TBC1D22B, AKR1C2, WDFY1, ENSG00000258469, LSM10,
ENSG00000225981, PCDH8, TARBP2, LTBP1, BCL11B, KNOP1P2, TLE1, SERTAD4, AL161757.3, CDKL2, AC103993.1, THAP11, RPL23A, EGR2, ENSG00000233627, ROCK2, SLC2A11, SH3BP5, TIMM44, ENSG00000228507, COA3, ENSG00000237786, TMEM101, SERPINA5, LRRC37B,
AC009720.1, LIX1L-AS1, RNF123, MIR3921, RAG1, ATXN1, TMPRSS9, CCDC137P1, MMS22L, ENSG00000279212, EXOSC10, ADGRA3, DDX59, CLSPN, HCG9, SNORA57, KLK2, AC011462.4, SFN, CYP7B1, SRGAP3, SNAP29, MRPS10, DCTN6, KCNMA1-AS1,
ST7-AS2, SLIT3, ENSG00000229007, ENSG00000247317, MAGIX, IRF2-DT, FAM151B, C17orf58, EBAG9, RNU6-519P, LOC105372480, IGHV1-24, AMZ2P1, CSPG4BP, ENSG00000231162, PRELID1, EIF5A2, ENSG00000228825, AC005304.1, AC008406.3, ENSG00000280153, PRKX, ENSG00000213871, GGA2, AC007029.1,
CARHSP1, TRAV9-2, BKGD, AC023632.5, AC008443.3, ADGRE5, AC087164.1, RUVBL2, KCNH4, TMPRSS5, ENSG00000229900, KIDINS220, ANGPT4, WLS, ENSG00000253688, AC012081.1, ARFIP2, ZNF324, ZNF93, NUDT11, PCDHB17P, KLKP1, TDRD5, AGBL2, AL592431.2,
KLF15, LINC00921, SIL1, MTCO1P12, PCDHA13, TRGJP2, CXorf66, MIR1284, ENSG00000228709, ZBTB11, KLF16, SKIL, MAFA, RNU6-947P, RNU6-1262P, LOC124900246, ENSG00000228015, ENSG00000225965, MAGT1, RCOR1, RNASEK-C17orf49, SNORD60, ATIC, SH3D19, LINC02763,
MIA2, KBTBD7, SLC60A1, CRYGN, EMX2OS, MT-ND4L, ZSCAN21, CCT3, AC018755.1, LANCL2, ENSG00000248235, MT3, ABHD3, APRG1, TRIM68, ALG5, WDR38, RNU6-645P, ADCY10, SPMIP8, TRMU, AC020743.1, ENSG00000262583, RAD21, OR10V3P,
IGHJ2P, TICAM1, ENSG00000253832, CKM, LOC105372988, LMLN, AL021578.1, CYTIP, ADGRV1, ZNF470, AL121929.1, RHOB, MAZ, CASP6, C2orf68, AC092112.1, C7orf57, ENSG00000280304, PMFBP1, CUL2, RBM25, SH3BP5-AS1, BBS9, CCL20, TMEM71,
SCD5, PTPRU, ENSG00000280320, UBC, SIRT5, UTS2B, AC008601.1, ENSG00000224322, FLYWCH2, SEMA4A, PPWD1, UBL7-DT, ENSG00000214820, ST6GAL2, BRINP3, SNORD35A, RBM43, KTN1, METTL13, ATP11A, ERH, ADGRD1, LINC02734, KYAT1, UCK1,
ETV7, FHIP1A-DT, AFF3, ENSG00000259738, FOXP4-AS1, POGLUT2, LYPLA1, MTREX, AC127459.1, YWHAQP10, ADD2, HSD11B1L, AP3M1, ENSG00000232200, LOC124902013, LRCH1, CCDC88B, CACNB3, GATAD1, ENSG00000250159, FBLIM1, LINC02243, NPEPPSP1, ADGRF3, TTLL8,
ATP2A1-AS1, HSPA4, POPDC2, MYCN, ATP6V1G1P5, HEY2, BCYRN1, IL17B, LOC124902439, AC087362.2, KEAP1, MIR4759, ARFGAP1, TRCG1P, PFKP, FREY1, CBLN3, AL359711.2, DHTKD1, GPSM3, RCN2, MAP9, SIX4, ELN, NAGLU,
NCAPH2, IFTAP, SMUG1, NUTF2, NUDT12, CCRL2, LOC441239, TENM4-AS1, ENSG00000266520, ENSG00000272894, CELA2B, STPG4, AL162274.2, ENSG00000278029, DTX2P1-UPK3BP1-PMS2P11, IBA57, ENSG00000223768, CHMP5, APAF1, FAM107B, CRTC3, SNRPF, GCA, ZNF736, NUFIP1,
LEMD2, KCNH3, SIRPB1, TMEM26, BBS7-DT, TTLL10, ENSG00000283138, ENSG00000279599, LDOC1, MAHAC, SNHG8, XRCC4, POLR2F-AS1, VMAC, RBFOX1, AC113391.2, AC008870.2, CHURC1, RN7SL346P, PRR13, XYLT2, LINC02981, TYW1B, CLCN6, TRRAP,
ENSG00000270299, SC5D, RNF34, TMIGD3, ENSG00000258504, SGSH, RNA5SP324, ZCWPW2, ENSG00000268053, GSTP1, ZNF107, TMEM50A, KRT18P62, CCR2, ENSG00000224309, ZNF232-AS1, ZNRF1, SRSF8, GRIN3B, CYB5R5, ENSG00000176912, RNA5SP110, ENSG00000262587, TBC1D31, MC1R,
ENTPD4, EEF1A2, ENSG00000232104, RNF126, SLC22A5, SLAIN2, CHCHD10, SPATA33, CD44-DT, AC034102.3, SPAG8, SPHK1, CAMK1, C16orf89, ATP5MC2, AC009686.1, PUM1, FGFR4, PJA1, ENSG00000279630, SLC38A1, LRFN5, AL449423.1, ENSG00000225473, ZNF594-DT,
CEACAM7, KCNC1, NLRP3, LOC124906378, ENSG00000279605, TNNC1, AP001972.2, Metazoa_SRP, TRIM27, AC015802.4, AC026469.1, BMS1P4, EOMES, CD36, ZNF396, DNAL1, AC087292.1, ENSG00000280214, RAP1A, SERPINC1, RNU6-928P, RETSAT, FCMR, SMAD4, HJURP,
CAPZB, OTOR, RPL13P5, AC008885.2, HTD2, ATXN7L3-AS1, TM2D2, HAGHL, RALY, ZFAS1, ENSG00000236053, CCZ1B, AL354836.1, LOC124900380, ENSG00000232229, DRC8, ALPL, HPRT1, CTCFL, NLGN4X, ENSG00000272869, CEP97, GID8, N4BP2L2, ENSG00000259405,
TFF1, STK24, KIF23-AS1, THG1L, PTPN6, ENSG00000249514, AL121970.1, ABHD12, CDK5P1, MECR, LOC101929494, ENSG00000260057, UCHL5, RPH3AL, ANKRD30BL, CNIH1, MIR3136, TDRD7, AC097372.1, H2AX, AL731577.1, RPS20, COPB2-DT, PRR18, UCK2,
ENSG00000260031, ENSG00000267764, ENSG00000276664, ADGRB3, TMEM223, ENSG00000229815, TBC1D19, AL158835.2, CFAP20, CFAP61, NUCB1, CDK11B, CCDC69, ENSG00000248637, TENT2, SMAD3-AS1, AL109954.1, RPL32P27, LOXL1-AS1, USF1, ABI3BP, ZNF75A, MIR4644, PSMC1P11, PCBD2,
CLDND1-AS1, HTR5A, ENSG00000255390, ENSG00000226756, DLEU1-AS1, PHGR1, CLDND1, LINC00941, ZNF358, TTC3, ECI1, AC018362.2, RN7SL692P, SKAP2, LY6S-AS1, ENSG00000258114, MCPH1-DT, HIPK2, SEPTIN8, ZNF490, DSTYK, AC027801.4, C1RL, ENSG00000229704, EFHD1,
RCL1, AC243585.2, FBF1, LINC00240, GOLPH3, NOD2, ENSG00000217643, FGF10, GAPLINC, VRK2, LINC00487, SDC1, HOXA-AS3, HAMP, ZDHHC24, EID2B, ENSG00000224407, AC022915.3, MIR378D2HG, ANKRD36B, TRIM35, AMPD3, RPS27A, SPATA41, C1orf56,
ATAD3A, TMEM181, WIPF3, AL355802.3, ENSG00000226355, TVP23C-CDRT4, MIR6504, RHPN2, GPLD1, ENSG00000280261, PLB1, ENSG00000232161, AC034102.6, OGA, MIR193A, RNU2-43P, CFP, ENSG00000253723, NEPRO-AS1, ENSG00000278892, RXRA, MTHFSD, BPGM, PMS2, RNU6-682P,
EMC1-AS1, MORC2, AC116667.1, VCPIP1, ENSG00000256164, CHD7, CDC42BPG, ENSG00000254979, MYMK, ENSG00000226098, LOC105370185, MIR624, ABHD14B, RAD51-AS1, CHRNA5, STARD3, AC016586.1, ENSG00000232624, TMEM117, ENSG00000215512, MMACHC, HBQ1, RNU6-563P, MIR103A2, PHF6,
ENSG00000275613, AP005131.4, SUCLG2, AL512413.1, IPCEF1, BCL9, CEP72, SNORD17, KYNU, RPS15AP23, LETMD1, ATP8A2, POLR2J4, PSMD9, AL138963.1, SLC14A1, NAV3, ENSG00000249721, LOC124904154, DENND1C, SIN3A, UROD, EBI3, TRGV7, ENSG00000250750,
RPL23, ZHX1, AC092484.1, CSMD2, ELOVL1, TRNAU1AP, RCCD1, PLEKHG2, ENSG00000279164, AANAT, SHMT2, ENSG00000259315, UFM1, ARHGAP30, VSTM4, STX17, NR1I3, C8orf48, ZYX, ENSG00000279719, SH3TC2, IFITM9P, KANTR, CHI3L1, DNAH14,
EMC10, ARHGEF33, SNHG7, RNU7-195P, LY75-CD302, AC005828.5, GINS3, ENSG00000213067, ENSG00000215483, NICN1, YTHDF3, ATP6V1F, PDCD5, UBR4, RSPH1-DT, AL606468.1, ARID1B, IL1R1, CBX3, AP001453.2, SYTL3, TMEM126B, CDH23, AC010735.2, EIF4ENIF1,
KYAT3, TNFRSF11B, ST6GALNAC1, SMPDL3A, LINC01109, SAMD4B, TSPAN11, AC025162.1, XKR5, TRAV4, CABP1, CYP2J2, LOC105371597, AC104985.2, LINC01990, TLR9, MPDU1-AS1, TAX1BP1-AS1, ACSS2, LINC03143, SPINT1, ACTN1-DT, CTNNBL1, GIPC2, RN7SL310P,
ZNF277, CDH13-AS2, PAK6-AS1, ENSG00000183586, SNORD43, CNOT3, LINC00261, TCEA2, CLUH, KRT18P1, TBC1D25, RPSAP58, AL356289.1, RTN2, MAP1LC3A, RESP18, HBG2, AL160290.1, AC069209.1, ENSG00000279018, ENSG00000253698, ENSG00000260782, ENSG00000236731, PCSK6, AC068831.6,
ENSG00000259078, LINC02706, ENSG00000279539, ENSG00000259322, Z99755.2, PPP2CB, AVEN, FPGS, ENSG00000264138, DNAJC22, ENSG00000248200, DPH2, MIR1294, IL2RG, BEST1, ZC3HC1, RAB39A, ZFAND5, LTBP4, AC008543.5, LOC105369908, AC090826.2, PAG1, CHD4, ENSG00000148362,
AF213884.3, ENSG00000269763, ETNPPL, AC090527.1, DENND3-AS1, SACK1F, IPO4, GNG2, HOMEZ, PHLDA1-AS1, ZNF593, ENSG00000250900, WSCD1, AC048383.1, UBE2E2-DT, AL109614.1, FER1L4, LTBP3, AC068580.1, WDR12, ENSG00000280419, GYPB, SCEL-AS1, TTC7B-AS2, INVS,
MAOB, KIF5B, AC091212.1, OPA3, TUBGCP5, PSMD1, ZCWPW1, MAP4K1, ENSG00000269637, HOXB2, LOC101929657, MICB, BFSP2-AS1, RNASEH2A, SELENOF, AL365356.1, ANAPC2, PEX14, AC074212.1, CLEC4A, AL391863.2, RN7SL391P, ATP6V1E2, SHC4, DNAI2,
ITIH3, ZNF513, GPR3, SLC43A3, SVIP, CACNG5, ENSG00000271423, GSN, MIR3685, ENSG00000279374, SLC6A12-AS1, FOXS1, ENSG00000270352, KRT10-AS1, LINC02245, PCCB, CDH24, H3P41, ENSG00000263917, MIR132, C14orf39, PCYT2, C1QTNF8, DNAJC16, AC007308.1,
RN7SKP134, CDKL5, CHRDL2, HDHD5-AS1, NOL10, RNF114, PRSS12, ATRAID, ENSG00000219302, MRPS24, C11orf98, GNL2, PDE4A, AC021683.1, PIP4K2C, TMEM130, HAS3, RORC, CCDC175, PCAT5, CA3, MIR4441, CENPV, AC006504.7, TMEM41A,
ENSG00000279617, ENSG00000236816, SLC10A3, RPL27A, RBM45, KMT2D, USP22, MTND5P27, TBCEL, AC131235.3, URM1, SLC18A1, ORC4, CDK19, AC010273.2, AC027307.1, KBTBD3, PCDH1, TIMM9, AC051619.8, LERFS, LOC124903629, OXSM, ENSG00000246889, RNU6-431P,
IRF2, ENSG00000275015, TOMM40L, CSTPP1, SNRPF-DT, GAPVD1, GRAMD2A, AL121829.2, LOC101928894, ENSG00000248853, CCDC187, LOC100128059, AC012313.9, MIR1226, MUTYH, ATP2C1, ENSG00000280211, AC112220.3, MBD1, CYBRD1, ENSG00000270160, GTPBP2, NR4A2, LOC101928893, CCT5,
CALHM2, ANXA3, RNU6-163P, ENSG00000234494, ZBTB11-AS1, COG5, RTCB, GBGT1, ACTA2-AS1, ENSG00000231988, HSD17B1, AL121759.2, GRAMD2B, FDXR, AC127496.5, TRAV8-6, ENSG00000255790, RPF1, SPACA9, MS4A4A, MCOLN3, CAGE1, OR1X1P, GTF2IRD2B, MIATNB,
ENSG00000256661, LOC93429, SNX17, SLC2A1-DT, ENSG00000218143, BAP1, CEBPZ, ENSG00000228173, AC007849.1, RNU6-592P, AL391069.3, LCTL, FAM167A-AS1, HEG1, ENSG00000280303, ZNF616, SRSF6, RPL19P4, LOC401913, CDCP1, MMP19, EVA1A, PDCD7, ENSG00000270775, UNC13B,
FKBP9, CHRNA7, USPL1, GTPBP8, AL583722.1, SEPTIN9, MNX1, ENSG00000278963, RPS24P12, ENSG00000267239, ENSG00000226510, BTBD7, LOC101929566, TSPAN5, PAQR6, CALHM6, LOC100421273, ENSG00000254453, LOC124906346, ENSG00000236307, FAM193B, CRHR1, POU2F2, ABCG5, KCMF1,
ENSG00000266079, GS1-24F4.2, RNU6-314P, LOC100419928, PPP1R12A-AS1, B3GAT1-DT, SIPA1L1-AS1, CBX3P2, PRKN, MRPL30, CIMAP1C, PRSS22, FRG1-DT, SLC22A10, RPL23AP7, MIR548F2, OTUD1, SYNGR4, COQ8A, MAGI2-AS2, TET1, LY96, AL627230.4, ENSG00000277640, AL121890.3,
EYA4, ARID1A, MDN1, SCN1A, ZNF766, AC130895.1, MIR346, AL450992.1, CHD5, LINC01470, ANKRD17-DT, LY75, TRBV20OR9-2, M6PR, RPL5P14, ENSG00000266416, ENSG00000240063, HSPB8, ENSG00000229291, MGRN1, ODF2L, ENSG00000232474, MTND5P34, PIGBOS1, HERC6,
WDR13, RN7SL525P, ZNF474-AS1, CA12, MCOLN2, MIR4512, MIR5692A1, ECE1, POM121, PDPK1, SUPT6H, ENSG00000213014, MYO1G, ENSG00000223653, LINC01986, LINC01820, CSHL1, ENSG00000239804, EIF2AK2, XKR8, SFTA2, TADA1, PTPN7, ARAP2, ENSG00000264834,
ZNF746, LHPP, KIF24, KCNF1, CCDC121, STX11, NUDT5, PLBD2, SH2D1A, ENSG00000283403, ANKRD46, TMEM183A, NECTIN1, ZC3H7B, MARCHF10, ENSG00000258457, MED28-DT, ENSG00000273062, RPL10P15, ENSG00000249661, TRPC5OS, ALG13, LOC122526780, ATP1B1, KLF6,
MTSS2, PCNX4, LARP1, RN7SL864P, BDP1, BUB1B, RPP40, ENSG00000215409, GSDMB, ENSG00000226864, AHCYL2, POLD1, SNX33, SMCHD1, RNU7-196P, UBA2, RABAC1, H2AC11, SLC25A3, CCDC137, RNVU1-23, ENSG00000228918, AC009522.1, PALM, ENSG00000257146,
ENSG00000235787, REPS2, IL17RE, ZNF777, MIR5698, DMPK, PIGA, ZNF668, RNFT1, NDUFAF7, ENSG00000257464, NEIL2, AHSA1, ENSG00000244273, LINC01332, AC006249.1, MRPS12, WEE2P1, LINC02496, DDIT4, HOXA4, CADPS2, RRP12, MTND4LP3, ENSG00000280321,
ENSG00000280453, LIMD1, GOT1, RPL37, RBPJ, ENSG00000223725, ABL2, ENAM, FLRT2, H1-5, SNX29P2, TOMM34, RN7SL236P, BIRC3, ENSG00000229511, CROT, ENSG00000226900, WHR1, PRPS2, TSHZ1, INTS2, HMGN1P8, MIOS, HSP90B1, GAS6,
ENSG00000271018, ELOCP18, ENSG00000229751, LOC105372165, ENSG00000233264, AGPAT5, AC005197.1, GRSF1, SNORA41B, ENSG00000281039, LINC03062, GUSBP1, TMEM128, IQCJ, MPL, ENSG00000069712, LYRM1, MICOS10, SOX2-OT, RSPO2, ENSG00000274760, LTB4R, GOLGA3, AIDA

Factor: KDM1A (lysine demethylase 1A)
